chordate embryonic development
Danio rerio, ZFIN single-gene phenotypes, by affected structure or process

The process whose specific outcome is the progression of the embryo over time, from zygote formation through a stage including a notochord and neural tube until birth or egg hatching.

Identifier: GO:0043009
Parent terms: is a embryo development ending in birth or egg hatching
Child terms with annotated genes: somitogenesis (70); neural plate development (13); neural crest formation (6); neural tube development (58); embryonic skeletal system development (108); pharyngeal system development (12)
Aspect: biological process

Genes whose perturbation gives this phenotype (28):
- ack: (arrested) ack<kt119> ZDB-PUB-060503-2; (arrested) ack<kt62> ZDB-PUB-060503-2; (arrested) ack<kt5> ZDB-PUB-060503-2
- bop: (arrested) bop<t2662> ZDB-PUB-060503-2
- cbn: (arrested) cbn<t2787> ZDB-PUB-060503-2
- cdh1 (cadherin 1, type 1, E-cadherin (epithelial)): (arrested) cdh1<dtv43/dtv43> ZDB-PUB-060503-2
- cnbpa (CCHC-type zinc finger, nucleic acid binding protein a): (delayed) WT + MO2-cnbpa ZDB-PUB-140826-5
- dhx16 (DEAH-box helicase 16): (arrested) dhx16<t792> ZDB-PUB-060503-2
- eepd1 (endonuclease/exonuclease/phosphatase family domain containing 1): (delayed) AB/TU + MO2-eepd1 ZDB-PUB-160224-9
- elavl1a (ELAV like RNA binding protein 1a): (delayed) AB + MO1-elavl1a ZDB-PUB-200520-2
- fbxo5 (F-box protein 5): (arrested) fbxo5<ti245/ti245> ZDB-PUB-060503-2
- frzb (frizzled related protein): (disrupted) AB + MO4-frzb ZDB-PUB-201128-5
- gdg: (arrested) gdg<t433> ZDB-PUB-060503-2
- gon: (arrested) gon<m407> (AB) ZDB-PUB-060503-2
- irag2 (inositol 1,4,5-triphosphate receptor associated 2): (arrested) lrmp<t1497> ZDB-PUB-060503-2
- kank3 (KN motif and ankyrin repeat domains 3): (delayed) WT + MO1-kank3 ZDB-PUB-120306-19
- kwa: (arrested) kwa<t1843> ZDB-PUB-060503-2
- letm1 (leucine zipper and EF-hand containing transmembrane protein 1): (disrupted) letm1<zf3675/zf3675> ZDB-PUB-220614-21
- mid1ip1l (MID1 interacting protein 1, like): (arrested) mid1ip1l<t9792> ZDB-PUB-060503-2
- nebel: (arrested) nebel<t23> ZDB-PUB-060503-2
- niv: (arrested) niv<tg229/tg229> ZDB-PUB-060503-2
- numb (NUMB endocytic adaptor protein): (delayed) WT + MO3-numb ZDB-PUB-120306-19
- pdcd11 (programmed cell death 11): (delayed) pdcd11<zf3478/zf3478> ZDB-PUB-200728-20
- sad: (arrested) sad<m486> (AB) ZDB-PUB-060503-2; (arrested) sad<m367> (AB) ZDB-PUB-060503-2
- slbp2 (stem-loop binding protein 2): (arrested) slbp2<zf2220/+> ZDB-PUB-180907-3; (arrested) slbp2<zf2220/zf2220> ZDB-PUB-180907-3; (arrested) slbp2<p18ad> (AB/TU) ZDB-PUB-060503-2
- slc30a1a (solute carrier family 30 member 1a): (delayed) slc30a1a<sa17/sa17> (TL) ZDB-PUB-200403-148; (delayed) WT + MO1-slc30a1a + MO4-tp53 ZDB-PUB-200403-148
- snapc4 (small nuclear RNA activating complex, polypeptide 4): (arrested) WT + MO6-snapc4 ZDB-PUB-120416-6; (delayed) WT + MO6-snapc4 ZDB-PUB-120416-6
- sox11a (SRY-box transcription factor 11a): (delayed) sox11a<ihb607/ihb607> (AB) ZDB-PUB-201020-32
- tab2 (TGF-beta activated kinase 1 (MAP3K7) binding protein 2): (disrupted) AB + MO1-tab2 ZDB-PUB-100525-18
- trap1 (TNF receptor-associated protein 1): (delayed) trap1<zf3519/zf3519> (TU) ZDB-PUB-210504-5

Further genes annotated to more specific terms (239):
abraa, agrn, alx1, apc, aph1b, atoh8, atp1a1a.1, auts2a, barx1, bcl11ba, bcl9, bmp3, bmp5, boc, bptf, c1ql4l, camk2n2a, cap1, caspa, ccdc28b, ccdc80, ccdc85b, ccdc88c, cdc25b, cdc42se1,
cdh2, cdx4, chaf1b, chd7, chrna1, chsy1, churc1, col15a1b, colec11, cpsf4, crip2, crispld2, ctcf, ctnnd1, cul2, cyp26b1, dcaf7, ddb1, def6a, dharma, dhrs9, dicer1, disc1, disp1, dkk3a,
dlc, dld, dlx4b, dlx5a, dnm2a, dnmt1, draxina, dsc2l, dsg2.1, dub, dvl2, dvl3a, dynlt2b, dzip1, edn1, eftud2, f2, fgf16, fgf22, fgf8a, foxc1a, foxd3, foxd5, foxe1, foxg1a,
foxh1, foxi1, foxo3b, fryl, fzd2, fzd6, fzd8a, gas7a, gata3, gbx1, gle1, gli1, gli2a, gli2b, gmnn, gnptab, gon4lb, grhl2b, grhl3, grk5, her1, her7, hes6, hmgcs1, hsbp1b,
htt, igf2a, igf2b, ip6k2a, ipmkb, itga5, jag1a, jag1b, jupa, kat6a, kcnk5b, kdm6a, kmt2d, lamb1a, lamc1, lin7c, loxa, loxl3b, lrp4, lrp5, lrrc8aa, lyset, mab21l2, map1b, mapk14a,
masp1, mib1, mir27a, mkxa, msx1a, msx1b, msx3, mych, myh10, myh9b, nansa, nectin1a, nedd1, nek1, neo1a, nes, nin, nkx2.2a, nkx3-2, nolc1, notch1a, noto, nphp3, ntn1a, pabpc1a,
pals1a, pard6gb, pax2a, pcdh18a, pcgf1, pdgfra, phf8, pigp, pkd1a, pknox1.2, plcb3, plod3, pls3, pnpo, polr1a, polr1c, popdc1, pou5f3, ppp1r12a, prdm1a, psen1, psen2, psenen, ptk7a, rapgef1a,
rbms3, rest, rgs3a, ripply1, rnf111, rnf2, rpl11, rpl13, rtf1, scrib, scube2, sdc4, sec13, sec24d, selenoh, setb, slc2a2, slc48a1b, slc7a6os, smad5, smchd1, smg5, smg6, smo, snord118a,
snw1, sox17, sox32, sox9a, stk36, stxbp1a, supt6h, swap70b, tbx1, tbx16, tbx2a, tbx6, tcf7l1a, tdgf1, tfap2a, thap11, tinagl1, tmem165, tp53, tp73, upf1, upf2, vangl2, vgll2a, wdr43,
wls, wnt11, wnt16, wnt3a, wnt4, wnt5b, wnt9a, yap1, ybx1, zeb2a, zeb2b, zgc:92360, zic2a, zic2b
